Organism: Mus musculus
Source: miEAA, GO Annotations indirect mature

microRNAs (8):
mmu-miR-1199-5p, mmu-miR-129-5p, mmu-miR-1897-5p, mmu-miR-1a-3p, mmu-miR-3069-3p, mmu-miR-3095-3p, mmu-miR-323-5p, mmu-miR-876-5p

microRNA set: sperm plasma membrane (GO:0097524)
